GO term: outer dynein arm assembly
Species: Caenorhabditis elegans
Database: Gene Ontology annotations
Description: The aggregation, arrangement and bonding together of a set of components to form an axonemal dynein outer arm, an outer arm structure present on the outer doublet microtubules of ciliary and flagellar axonemes.
Identifier: GO:0036158
Synonyms: ODA assembly
Parent terms: is a axonemal dynein complex assembly
Aspect: biological process
Evidence codes: IBA biological aspect of ancestor

Genes annotated directly (1):
- ccep-97 (Dynein axonemal light chain 1): involved in, IBA
